# actin filament polymerization

Organism: Homo sapiens
Source: Gene Ontology annotations
Aspect: biological process
Evidence codes: IBA biological aspect of ancestor; IDA direct assay; IEA electronic annotation; IMP mutant phenotype; ISS sequence or structural similarity; NAS non-traceable author statement; TAS traceable author statement

Assembly of actin filaments by the addition of actin monomers to a filament.

Genes annotated directly (26):
- ABL1 (ABL proto-oncogene 1, non-receptor tyrosine kinase): involved in, IEA
- AIF1 (allograft inflammatory factor 1): involved in, IDA PMID:16049345
- ANG (angiogenin): involved in, ISS
- ARHGAP6 (Rho GTPase activating protein 6): involved in, NAS PMID:10699171
- ARPC2 (actin related protein 2/3 complex subunit 2): involved in, IEA; IBA
- ARPC4 (actin related protein 2/3 complex subunit 4): involved in, IEA
- CATIP (ciliogenesis associated TTC17 interacting protein): involved in, IMP PMID:24475127; IDA PMID:32503832; IBA
- COBL (cordon-bleu WH2 repeat protein): involved in, ISS; IBA; IEA
- CORO7 (coronin 7): involved in, IMP PMID:24768539
- DIAPH1 (diaphanous related formin 1): involved in, ISS; IBA
- DIAPH3 (diaphanous related formin 3): involved in, ISS; IBA; IEA
- FAM107A (family with sequence similarity 107 member A): involved in, ISS; IBA; IEA
- GSN (gelsolin): involved in, IMP PMID:23729654; IDA PMID:3020431; IEA
- JAK2 (Janus kinase 2): involved in, NAS PMID:10925297
- LMOD2 (leiomodin 2): involved in, IEA
- MICALL2 (MICAL like 2): involved in, ISS; IEA
- MSRB1 (methionine sulfoxide reductase B1): involved in, ISS; IEA
- MSRB2 (methionine sulfoxide reductase B2): involved in, ISS; IEA
- PREX1 (phosphatidylinositol-3,4,5-trisphosphate dependent Rac exchange factor 1): involved in, TAS PMID:12123595
- RAC1 (Rac family small GTPase 1): involved in, TAS PMID:9312003
- TTC17 (tetratricopeptide repeat domain 17): involved in, IMP PMID:24475127; IBA
- VIL1 (villin 1): involved in, IDA PMID:11500485
- WAS (WASP actin nucleation promoting factor): involved in, IDA PMID:29925947; IEA
- WASF1 (WASP family member 1): involved in, TAS PMID:9843499
- WASF3 (WASP family member 3): involved in, TAS PMID:10381382
- WASL (WASP like actin nucleation promoting factor): involved in, IDA PMID:16767080

Genes annotated directly: involved in, IBA (5):
- WASHC3 (WASH complex subunit 3)
- WASHC5 (WASH complex subunit 5)
- DIAPH2 (diaphanous related formin 2)
- FHDC1 (FH2 domain containing 1)
- INF2 (inverted formin 2)

Identifier: GO:0030041
Synonyms: actin polymerization
Parent terms: is a actin polymerization or depolymerization; is a protein polymerization
